Gene set: Acute myeloblastic leukemia with maturation
Species: Homo sapiens
Database: Enrichr library Rare Diseases GeneRIF Gene Lists
Set type: genes associated with a disease
Resource: https://www.ncbi.nlm.nih.gov/gene/about-generif

Genes (120):
TET1, MIR155, IDH2, CXCL12, U2AF1, CDA, MDM2, CTNNB1, CD274, RELA, BCL2L11, ABCC4, EIF4E, INPP4B, CD33, SYK, DNMT1, HNRNPK, CBFA2T3, HOTAIRM1, GATA2, BRD4, TWIST1, NFE2L2, CREB1,
ABCB1, KIT, MEIS1, IL2RA, RARA, NUP98, CALR, ABL1, TNF, RIPK3, JUN, WT1, KLF4, MIR22, BIRC5, MECOM, PTEN, MCL1, CD82, POU5F1, CDKN2B, CEBPA, MIR9-1, MIR182, JAK2,
CD200, ETV6, GATA1, NRAS, PRDM16, IL1B, BCL2, HAVCR2, TET2, IL3RA, PBX3, NPM1, CXCR4, ERG, BAALC, HOXA9, IKZF1, KMT2A, MAPK14, VDR, KRAS, MIR29B1, TP53, HOXA5, HOXB3,
EZH2, MLLT3, HHEX, IDH1, RUNX1T1, HIF1A, FLT3, SF3B1, DDX41, BCR, HMOX1, MYC, ABCG2, MMP9, STAT5A, SPI1, PML, CBFB, RUNX1, MIR181A1, ATM, TNFSF10, MN1, TERT, PDCD1,
IL17A, ITGB3, TRIB1, MTHFR, BCL2L1, GLIS2, NCAM1, BCL11A, CSF3R, ASXL1, ZBTB7A, ASXL2, PLAUR, AKT1, AFF1, FLT3LG, DNMT3A, MTOR, MPL, KDM1A
